Set: nicotine dependence
Species: Homo sapiens
Database: Harmonizome dataset DISEASES Text-mining Gene-Disease Association Evidence Scores
Set type: disease
Association: gene-disease associations from automated text-mining of biomedical literature
Measurement: association by text-mining

Genes (178):
CHRNA5, CHRNA3, CHRNB4, CHRNA4, CHRNB3, CHRNA6, CHRNB2, CYP2A6, ANKK1, DRD2, CHRNA2, FGD1, GABRA4, SLC6A4, NRXN1, GABBR2, CHRNA10, UNC79, SLC6A3, TAS2R16, FRMD4A, HYKK, NTRK2, DRD4, HTR3B,
CHRNB1, ATP9A, CHRNA9, CHRNA7, OPRM1, COMT, MAP3K4, NRXN3, CLEC19A, HINT1, DRD3, CHRND, TTC12, GABRA2, DRD1, CHRNG, ACBD5, CHRFAM7A, WASF3, IGBP1, ZCCHC14, CNR1, TAS2R38, HCRTR1, HCRTR2,
TPH1, SEC24D, SLCO3A1, NRG3, MAOA, CAMK2G, MIB2, CYP2B6, ANAPC1, GALR1, ARRB2, BICD1, CRHR1, DNM1, DRD5, DBI, KCNT1, CHRNA1, DDC, FAAH, HTR7, GRIN3A, RGS17, GRK3, MYOZ2,
GABRB1, KCNJ6, TCTA, CRH, BDNF, RBPMS, NPY2R, GCNT2, CREB1, MANEA, GALNT2, GRM2, AKAP5, HTR1A, XYLT2, FAM13A, GRK5, CTDSP2, HTR2A, KANK1, SNRNP40, GABBR1, TH, HCRT, GABRE,
MARK1, SYN1, DDX6, SEPTIN6, NTS, ACTN1, MAOB, CAMK4, FLVCR2, DBH, LRRC38, YWHAG, PAM, NLGN1, AKR7A3, GAL, CNTN1, FOSB, NR2C2, CHAT, NPY1R, ANK1, CHRM1, CSMD1, TAT,
FTCD, HTR1F, PPIG, HTR3A, NPFF, TOX3, HTR1B, NDEL1, SLC1A2, UST, SLC18A2, MOGS, SHC3, RNASE2, INSC, POMC, NDUFS4, CLPTM1L, EGLN2, CGA, PPP1R1B, HHIP, ADCY2, PDE4B, GABARAP,
NDUFB9, SLC17A6, PCYT1A, APPL1, IL33R, ORMDL3, ADRA2A, FLNB, PRDM16, TDO2, PCSK7, CLOCK, CHRM2, PPARGC1B, CCK, SPSB1, ERAS, B3GAT2, ERBB4, NR4A2, LSS, OR10R2, SLC17A7, DSC3, CRYGD,
APBB1, NR4A1, SH3BP5
